establishment of natural killer cell polarity
Homo sapiens, Gene Ontology annotations

The directed orientation of natural killer cell signaling molecules and associated membrane rafts towards a chemokine gradient or a contact point with a cell displaying natural killer cell activating ligands.

Identifier: GO:0001770
Synonyms: establishment of NK cell polarity; natural killer cell polarization; NK cell polarization
Parent terms: is a establishment of lymphocyte polarity; part of natural killer cell activation
Aspect: biological process
Evidence codes: TAS traceable author statement

Genes annotated directly (1):
- SNX27 (sorting nexin 27): involved in, TAS PMID:17644068
